Gene set: ALX4 human tf ARCHS4 coexpression
Species: Homo sapiens
Database: Enrichr library ARCHS4 TFs Coexp
Set type: genes whose expression correlates most with the named gene across public RNA-seq samples
Resource: http://amp.pharm.mssm.edu/archs4

Genes (299):
RERGL, SKI, ANKRD26P1, PRRC2A, ADGRA2, MTA1, PTPN13, EIF4G1, SZRD1, SAMD4B, SELENON, SLC4A2, SAE1, ADAM33, PRRC2B, MRC2, FZD1, SCARF2, SMC1A, WIZ, HOXC6, COL16A1, SPINDOC, SH3PXD2A, MDFI,
RNF40, RPL7A, NFATC4, GEMIN4, PNMA5, DHX30, HDLBP, PCOLCE, HNRNPL, DCHS1, RPL8, DDR2, RP11-126O22.1, CSNK1E, RP11-241F15.10, RP6-24A23.6, OR3A2, LMNB2, INCENP, CRYGC, EEF1G, FOXM1, FBXL19, CYP26C1, HOXD9,
COL12A1, RCC2, RBM11, COL14A1, P3H3, PXDN, UBFD1, NLE1, USP1, HNRNPUL1, KHSRP, CRYBA4, MKX, RP11-447H19.3, CACNA1G, CDH11, DDB1, NONO, TUBB, SCRIB, CRYGS, INTS1, PDGFRA, LLGL1, KANK4,
PDGFRB, AC009336.19, LOXHD1, NEO1, FOXRED2, LAMB2, MAST2, ECEL1, IRS4, GTF3C1, DCAF4L2, TEAD4, RNPEP, AMOTL1, CRYAA, ATN1, TRRAP, HOXA11, SERTAD4, TWIST1, COL26A1, CTPS1, POLE, MROH2A, CCT3,
CRYBB2, CBX2, UBA1, LZTR1, SIX2, GOLGA2P7, PRCC, ILF3, NSD2, NUP188, EPHB4, SERPINH1, ZNF664, EGFLAM, WFIKKN2, TCF3, CDK16, PKDCC, PES1, KIF20A, LUZP2, GAS1, ADAMTS1, RPS4X, IPO5,
RAC3, UBQLN4, PTGFRN, COL4A5, DAZL, XPO1, IGF2BP1, BCOR, MXRA5, CCT7, AHCY, HOXD3, FOXC1, ATAD3A, MYBBP1A, DHFR, LUZP4, UBE2S, NYNRIN, DESI2, MTOR, PTPRS, COL5A1, PIP5K1A, GCN1,
GBF1, COL1A1, SPATA46, CCT4, NUP205, EEF2, SOSTDC1, EDNRA, MDC1, CARM1, TRIM28, COL1A2, FOXK2, B4GALT2, IPO4, C4orf51, FSTL1, EIF3C, CUL7, USP5, PPP5C, NT5DC2, COLEC12, NTN3, CBL,
MIP, ALX3, LAMC1, PSMD3, TBX1, RECQL4, FKBP10, ANKRD52, ESPL1, TRAP1, SMG5, YBX1, PLEKHG4, TICRR, U2AF2, TBX18, TEAD2, CH507-152C13.3, ADRA1D, CRYBB1, HMX1, CAPRIN1, SLC41A1, FAT4, NKX2-4,
TSPAN9, ZNF512B, ZNF282, OCRL, RPL4, COL5A2, RAI1, KDM5C, SMPD4, LINC02693, MEOX2, ABL1, UNC119B, CKAP5, TCOF1, LAMB1, STRN4, CCDC117, PHKA1, HOXD4, HOXD13, SF3B3, SND1, MYBL2, NR2F1,
SRCAP, TNPO2, KIRREL1, PTOV1, ISL2, DKK2, ANTXR1, FBLN5, RABL6, SSX2, SETD1A, TEAD1, CDCA5, SAMD11, CHD3, POLHP1, MAZ, SIX1, SNX18, UBE3C, RPS2P41, COL3A1, HOXC11, CHERP, HOXD11,
KIF7, NUTM1, HOXD1, PTPRU, ATP1A1, PI4KB, PRRX1, RPS2, RCN1, CRYBA1, CDKN2A, SENP3, LIM2, RP13-16H11.9, PTBP1, HORMAD1, CAD, TGFB2, APCDD1, NOC2L, DMRT1, PRPF8, MYO1C, EMILIN3, MBD3,
VN1R87P, HOXC10, TBC1D16, SSRP1, PRSS35, TAOK2, HCFC1, NOTCH3, GANAB, PTK7, ZNF703, POGLUT3, HOXD8, GLI1, ICMT, RPSA, AMOT, PARP1, NUP133, CRYBB3, ZNF768, SIX4, HOXD10, MCM2
